Chondrosarcoma
Homo sapiens, miEAA, HMDD precursor

microRNAs (19):
hsa-mir-192, hsa-mir-200b, hsa-mir-141, hsa-mir-27b, hsa-mir-509-1, hsa-mir-20a, hsa-mir-23b, hsa-mir-494, hsa-mir-518b, hsa-mir-302c, hsa-mir-186, hsa-mir-206, hsa-mir-126, hsa-mir-100, hsa-mir-371b, hsa-mir-490, hsa-mir-589, hsa-mir-30a, hsa-mir-145
